MRPL4 (Homo sapiens): relations recorded in curated interaction databases

MRPL4 interacts with AARS2 (BioGRID) [PMID 26186194]; ABT1 (BioGRID) [PMID 33961781]; ACAD9 (BioGRID) [PMID 32877691]; ACKR3 (IntAct/BioGRID) [PMID 26496610]; AFG2B (IntAct/BioGRID) [PMID 26186194, 28514442, 33961781]; AMER1 (IntAct/BioGRID) [PMID 26186194, 28514442, 33961781]; APEX1 (BioGRID) [PMID 28986522]; APOBEC3D (BioGRID) [PMID 33961781]; ARHGEF1 (IntAct/BioGRID) [PMID 32203420]; ARMC8 (IntAct/BioGRID) [PMID 26186194, 28514442, 33961781]; ATAD3A (IntAct) [PMID 22453275]; ATAD3B (IntAct) [PMID 22453275]; AUH (BioGRID) [PMID 32877691]; AURKAIP1 (IntAct/BioGRID) [PMID 29568061, 32737313]; AURKB (IntAct/BioGRID) [PMID 32707033]; BIRC3 (BioGRID) [PMID 30948266]; BTRC (BioGRID) [PMID 25900982]; C1QBP (BioGRID) [PMID 22904065, 32877691]; CAND1 (IntAct/BioGRID) [PMID 21145461]; CCDC90B (BioGRID) [PMID 32877691]; CCNF (BioGRID) [PMID 36114006]; CD55 (BioGRID) [PMID 22939629]; CELF1 (BioGRID) [PMID 29395067]; CFAP20 (BioGRID) [PMID 24981860]; CHCHD1 (IntAct/BioGRID) [PMID 32737313, 32877691].
MRPL4 interacts with CINP (IntAct/BioGRID) [PMID 26186194, 28514442, 33961781]; CLK2 (IntAct/BioGRID) [PMID 25416956]; CLPP (BioGRID) [PMID 32628020]; COX15 (BioGRID) [PMID 32877691]; CS (BioGRID) [PMID 32877691]; CSNK1E (BioGRID) [PMID 26186194]; CSNK2A1 (IntAct/BioGRID) [PMID 22113938]; CUL3 (IntAct/BioGRID) [PMID 21145461, 35563538]; CYC1 (BioGRID) [PMID 22939629]; CYLD (BioGRID) [PMID 27591049]; DAP3 (IntAct) [PMID 32737313]; DDX24 (IntAct/HPRD) [PMID 16169070]; DDX28 (IntAct/BioGRID) [PMID 26186194, 28514442, 32877691, 33961781]; DHX30 (BioGRID) [PMID 32877691]; DNAJA3 (BioGRID) [PMID 33957083]; DNAJC15 (BioGRID) [PMID 33957083]; DNAJC19 (BioGRID) [PMID 33957083]; DNAJC28 (BioGRID) [PMID 33957083]; DPF2 (BioGRID) [PMID 28533407]; DUSP11 (BioGRID) [PMID 27432908]; EIF2B1 (IntAct/BioGRID/HPRD) [PMID 16169070]; ELAVL1 (BioGRID) [PMID 29395067]; ELK4 (IntAct/BioGRID) [PMID 31980649]; ERCC6 (BioGRID) [PMID 31722399]; ESR2 (BioGRID) [PMID 29509190].
MRPL4 interacts with EXD2 (BioGRID) [PMID 32877691]; EXOSC6 (BioGRID) [PMID 15231747]; FAM120A (BioGRID) [PMID 33961781]; FAM83H (IntAct/BioGRID) [PMID 26186194, 28514442, 33961781]; FASTKD2 (IntAct/BioGRID) [PMID 26186194, 28514442, 32877691, 33961781]; FASTKD3 (BioGRID) [PMID 32877691]; FASTKD5 (BioGRID) [PMID 32877691]; FBXW11 (BioGRID) [PMID 25900982]; FZR1 (BioGRID) [PMID 33306668]; GADD45GIP1 (IntAct/BioGRID) [PMID 25278503, 26186194, 28514442, 28892042, 32737313, 33961781]; GATD3 (BioGRID) [PMID 32877691]; GFM1 (IntAct/BioGRID) [PMID 32737313, 32877691]; GFM2 (BioGRID) [PMID 32877691]; GID4 (IntAct/BioGRID) [PMID 26186194, 28514442, 33961781]; GID8 (IntAct/BioGRID) [PMID 26186194, 28514442, 33961781]; GLS (BioGRID) [PMID 26186194]; GNPNAT1 (IntAct/BioGRID) [PMID 28514442]; GRSF1 (BioGRID) [PMID 23473034, 32877691]; GTPBP6 (BioGRID) [PMID 26186194]; H1-6 (IntAct/BioGRID) [PMID 24981860]; H1-7 (BioGRID) [PMID 33961781]; HABP4 (BioGRID) [PMID 28695742]; HINT2 (BioGRID) [PMID 32877691]; HNF4A (BIND) [PMID 14988562]; HNRNPA1 (IntAct/BioGRID) [PMID 26186194, 28514442, 33961781].
MRPL4 interacts with HNRNPD (BioGRID) [PMID 35271311]; HNRNPR (BioGRID) [PMID 22939629]; HNRNPU (BioGRID) [PMID 33961781]; HSCB (BioGRID) [PMID 33957083]; HSF1 (BioGRID) [PMID 36339263]; HSPA8 (BioGRID) [PMID 32687490]; HSPD1 (IntAct/BioGRID) [PMID 26186194, 28514442, 29568061, 33961781]; HTRA2 (IntAct/BioGRID) [PMID 26186194, 28514442, 33961781]; IFITM3 (IntAct/BioGRID) [PMID 30833792]; IGF2BP2 (BioGRID) [PMID 29395067]; ILF3 (BioGRID) [PMID 22939629]; IMMP2L (IntAct/BioGRID) [PMID 31617661]; JUN (IntAct) [PMID 25609649]; KIF14 (BioGRID) [PMID 31586073]; KLF15 (IntAct/BioGRID) [PMID 35140242]; KLF16 (IntAct/BioGRID) [PMID 35140242]; KLF4 (IntAct/BioGRID) [PMID 35140242]; KRTAP4-12 (IntAct/BioGRID/HPRD) [PMID 16189514]; L1TD1 (IntAct/BioGRID) [PMID 26496610]; LARP7 (BioGRID) [PMID 29845934]; LIN28A (IntAct/BioGRID) [PMID 33961781, 34816099]; LITAF (IntAct) [PMID 32814053]; LNX1 (BioGRID) [PMID 29121065]; LONP1 (IntAct/BioGRID) [PMID 28514442, 33961781]; LRPPRC (BioGRID) [PMID 32877691].
MRPL4 interacts with LRRK2 (IntAct) [PMID 31046837]; LTK (IntAct/BioGRID) [PMID 35384245]; LTN1 (BioGRID) [PMID 29540532]; MAEA (IntAct/BioGRID) [PMID 26186194, 28514442, 33961781]; MAGEF1 (BioGRID) [PMID 29225034]; MALSU1 (IntAct/BioGRID) [PMID 26186194, 28514442, 28892042, 33961781]; MARS2 (IntAct/BioGRID) [PMID 26186194, 28514442]; MAST1 (IntAct/BioGRID) [PMID 32707033]; MCAT (IntAct/BioGRID) [PMID 26186194, 28514442, 33961781]; MCU (BioGRID) [PMID 32877691]; MCUB (BioGRID) [PMID 32877691]; MCUR1 (BioGRID) [PMID 32877691]; MDH2 (BioGRID) [PMID 32877691]; MEPCE (BioGRID) [PMID 29845934]; METTL15 (BioGRID) [PMID 32877691]; METTL17 (BioGRID) [PMID 32877691]; MGST3 (IntAct) [PMID 29568061]; MIEF1 (IntAct) [PMID 28892042]; MKLN1 (IntAct/BioGRID) [PMID 26186194, 28514442, 33961781]; MRM1 (BioGRID) [PMID 29568061]; MRM3 (IntAct/BioGRID) [PMID 26186194, 28514442, 33961781]; MRPL1 (IntAct/BioGRID) [PMID 22939629, 26186194, 28514442, 33961781]; MRPL10 (IntAct/BioGRID) [PMID 25278503, 26186194, 28514442, 28892042, 32737313, 33961781]; MRPL11 (IntAct/BioGRID) [PMID 25278503, 26186194, 28514442, 28892042, 32737313, 32877691 and 1 more]; MRPL12 (IntAct/BioGRID) [PMID 28514442, 32737313, 33961781].
MRPL4 interacts with MRPL13 (IntAct/BioGRID) [PMID 24981860, 25278503, 26186194, 28514442, 28892042, 32737313 and 1 more]; MRPL14 (IntAct/BioGRID) [PMID 22939629, 25278503, 26186194, 28892042, 32737313]; MRPL15 (IntAct/BioGRID) [PMID 22939629, 24981860, 25278503, 26186194, 26344197, 28514442 and 3 more]; MRPL16 (IntAct/BioGRID) [PMID 19497863, 25278503, 26186194, 28514442, 28892042, 32737313 and 1 more]; MRPL17 (IntAct/BioGRID) [PMID 24981860, 25278503, 26186194, 28514442, 28892042, 32737313 and 1 more]; MRPL18 (IntAct/BioGRID) [PMID 24981860, 25278503, 26186194, 26344197, 28514442, 28892042 and 1 more]; MRPL19 (IntAct/BioGRID) [PMID 24981860, 25278503, 26186194, 28514442, 28892042, 32737313 and 1 more]; MRPL2 (IntAct/BioGRID) [PMID 22939629, 25278503, 26186194, 28514442, 28892042, 32737313 and 1 more]; MRPL20 (IntAct/BioGRID) [PMID 24981860, 25278503, 26186194, 26344197, 28514442, 28892042 and 2 more]; MRPL21 (IntAct/BioGRID) [PMID 24981860, 25278503, 26186194, 28514442, 28892042, 32737313 and 1 more]; MRPL22 (IntAct/BioGRID) [PMID 25278503, 26186194, 28514442, 28892042, 33961781]; MRPL23 (IntAct/BioGRID) [PMID 22939629, 25278503, 26186194, 28514442, 28892042, 32737313 and 1 more]; MRPL24 (IntAct/BioGRID) [PMID 22939629, 25278503, 26186194, 28514442, 28892042, 32737313 and 1 more]; MRPL27 (IntAct/BioGRID) [PMID 19497863, 24981860, 25278503, 26186194, 28514442, 28892042 and 2 more]; MRPL28 (IntAct/BioGRID) [PMID 24981860, 25278503, 26186194, 28514442, 28892042, 32737313 and 1 more]; MRPL3 (IntAct/BioGRID) [PMID 22939629, 24981860, 25278503, 26186194, 26344197, 28514442 and 3 more]; MRPL30 (IntAct/BioGRID) [PMID 25278503, 26186194, 28514442, 28892042, 32737313, 33961781]; MRPL32 (IntAct/BioGRID) [PMID 25278503, 26186194, 28514442, 28892042, 32737313, 33961781]; MRPL33 (IntAct/BioGRID) [PMID 19497863, 25278503, 26186194, 28514442, 28892042, 32737313 and 1 more]; MRPL34 (IntAct/BioGRID) [PMID 25278503, 26186194, 28514442, 28892042, 32737313, 33961781]; MRPL35 (IntAct/BioGRID) [PMID 25278503, 26186194, 28514442, 28892042, 32737313, 33961781]; MRPL36 (IntAct) [PMID 25278503, 28892042, 32737313]; MRPL37 (IntAct/BioGRID) [PMID 25278503, 26186194, 28892042, 32737313, 33961781]; MRPL38 (IntAct/BioGRID) [PMID 24981860, 25278503, 26186194, 26344197, 28514442, 28892042 and 2 more]; MRPL39 (IntAct/BioGRID) [PMID 24981860, 25278503, 26186194, 28514442, 28892042, 32737313 and 1 more].
MRPL4 interacts with MRPL40 (IntAct/BioGRID) [PMID 25278503, 26186194, 28514442, 28892042, 32737313, 33961781]; MRPL41 (IntAct/BioGRID) [PMID 25278503, 26186194, 28514442, 28892042, 32737313, 33961781]; MRPL42 (IntAct/BioGRID) [PMID 25278503, 26186194, 28514442, 28892042, 32737313, 33961781]; MRPL43 (IntAct/BioGRID) [PMID 24981860, 25278503, 26186194, 28514442, 28892042, 32737313 and 1 more]; MRPL44 (IntAct/BioGRID) [PMID 24981860, 25278503, 26186194, 28514442, 28892042, 32737313 and 1 more]; MRPL45 (IntAct/BioGRID) [PMID 24981860, 25278503, 26186194, 28514442, 28892042, 32737313 and 1 more]; MRPL46 (IntAct/BioGRID) [PMID 22939629, 25278503, 26186194, 28514442, 28892042, 32737313 and 1 more]; MRPL47 (IntAct/BioGRID) [PMID 25278503, 26186194, 28514442, 28892042, 32737313, 33961781]; MRPL48 (IntAct/BioGRID) [PMID 25278503, 26186194, 28514442, 28892042, 32737313, 33961781]; MRPL49 (IntAct/BioGRID) [PMID 24981860, 25278503, 26186194, 28514442, 28892042, 32737313 and 1 more]; MRPL50 (IntAct/BioGRID) [PMID 24981860, 25278503, 26186194, 26496610, 28514442, 28892042 and 2 more]; MRPL51 (IntAct/BioGRID) [PMID 25278503, 26186194, 26344197, 28514442, 28892042, 32737313 and 1 more]; MRPL52 (IntAct/BioGRID) [PMID 25278503, 26186194, 28514442, 28892042, 33961781]; MRPL53 (IntAct/BioGRID) [PMID 25278503, 26186194, 28514442, 28892042, 32737313, 33961781]; MRPL54 (IntAct) [PMID 28892042, 32737313]; MRPL55 (IntAct/BioGRID) [PMID 26186194, 28514442, 28892042, 32737313, 33961781]; MRPL57 (IntAct/BioGRID) [PMID 25278503, 26186194, 28514442, 28892042, 32737313, 33961781]; MRPL58 (IntAct/BioGRID) [PMID 20186120, 22939629, 25278503, 26186194, 28514442, 28892042 and 3 more]; MRPL9 (IntAct/BioGRID) [PMID 25278503, 26186194, 26496610, 28514442, 28892042, 32737313 and 1 more]; MRPS10 (IntAct) [PMID 32737313]; MRPS11 (IntAct) [PMID 32737313]; MRPS12 (IntAct/BioGRID) [PMID 32737313, 32877691]; MRPS14 (IntAct) [PMID 32737313]; MRPS15 (IntAct) [PMID 32737313]; MRPS16 (IntAct) [PMID 32737313].
MRPL4 interacts with MRPS17 (IntAct) [PMID 32737313]; MRPS18A (IntAct/BioGRID) [PMID 24981860, 25278503, 26186194, 28514442, 28892042, 32737313 and 1 more]; MRPS18B (IntAct) [PMID 32737313]; MRPS18C (IntAct) [PMID 32737313]; MRPS2 (IntAct) [PMID 32737313]; MRPS21 (IntAct) [PMID 32737313]; MRPS22 (IntAct) [PMID 32737313]; MRPS23 (IntAct) [PMID 32737313]; MRPS24 (IntAct) [PMID 32737313]; MRPS25 (IntAct) [PMID 32737313]; MRPS26 (IntAct/BioGRID) [PMID 32737313, 32877691]; MRPS27 (IntAct) [PMID 32737313]; MRPS28 (IntAct) [PMID 32737313]; MRPS30 (IntAct/BioGRID) [PMID 25278503, 26186194, 28514442, 28892042, 32737313, 33961781]; MRPS31 (IntAct) [PMID 32737313]; MRPS33 (IntAct) [PMID 32737313]; MRPS34 (IntAct) [PMID 32737313]; MRPS35 (IntAct) [PMID 32737313]; MRPS5 (IntAct) [PMID 32737313]; MRPS6 (IntAct) [PMID 32737313]; MRPS7 (IntAct) [PMID 32737313]; MRPS9 (IntAct) [PMID 32737313]; MRRF (BioGRID) [PMID 32877691]; MSI2 (IntAct/BioGRID) [PMID 26186194, 28514442]; MTERF3 (IntAct/BioGRID) [PMID 26186194, 28514442, 32877691, 33961781].
MRPL4 interacts with MTFMT (BioGRID) [PMID 32877691]; MTG1 (BioGRID) [PMID 32877691]; MTG2 (BioGRID) [PMID 32877691]; MTIF2 (BioGRID) [PMID 32877691]; MTIF3 (BioGRID) [PMID 32877691]; MTNAP1 (BioGRID) [PMID 32877691]; MTRES1 (BioGRID) [PMID 32877691]; MTRF1 (BioGRID) [PMID 32877691]; MTRF1L (BioGRID) [PMID 32877691]; MTRFR (BioGRID) [PMID 32877691]; MYC (BioGRID) [PMID 35013218, 36424410]; MYCN (BioGRID) [PMID 35013218]; NDUFAB1 (IntAct) [PMID 28892042]; NEFL (BioGRID) [PMID 26186194]; NEIL1 (BioGRID) [PMID 33961781]; NFX1 (BioGRID) [PMID 31059266]; NGRN (IntAct/BioGRID) [PMID 26186194, 28514442, 32877691, 33961781]; NHP2 (BioGRID) [PMID 24981860]; NR2C2 (BioGRID) [PMID 30463901]; OXA1L (BioGRID) [PMID 33961781]; PCBP1 (BioGRID) [PMID 27684187]; PCNA (IntAct/BioGRID) [PMID 26496610]; PDK1 (IntAct/BioGRID) [PMID 29568061]; PDPR (BioGRID) [PMID 26186194]; PLEKHA4 (BioGRID) [PMID 31091453].
MRPL4 interacts with PMPCA (BioGRID) [PMID 32877691]; PMPCB (BioGRID) [PMID 32877691]; POLG (BioGRID) [PMID 26186194]; PRC1 (BioGRID) [PMID 31586073]; PRKN (BioGRID) [PMID 35256949]; PRNP (BioGRID) [PMID 36543142]; PRR3 (BioGRID) [PMID 33961781]; PRRC2A (BioGRID) [PMID 29395067]; PTCD1 (IntAct/BioGRID) [PMID 26186194, 28514442, 33961781]; PTCD3 (IntAct) [PMID 32737313]; PTPN11 (IntAct) [PMID 35384245]; PXN (IntAct/BioGRID) [PMID 31980649]; RANBP10 (IntAct/BioGRID) [PMID 26186194, 28514442, 33961781]; RANBP9 (BioGRID) [PMID 26186194, 33961781]; RBFOX2 (BioGRID) [PMID 34133714]; RBMS2 (BioGRID) [PMID 33961781]; RC3H1 (BioGRID) [PMID 30209976]; RC3H2 (BioGRID) [PMID 30209976]; RCC1L (BioGRID) [PMID 33961781]; RECQL4 (BioGRID) [PMID 29229926]; RHOG (BioGRID) [PMID 31871319]; RMND5A (IntAct/BioGRID) [PMID 26186194, 28514442, 33961781]; RMND5B (IntAct/BioGRID) [PMID 26186194, 28514442, 33961781]; RNPS1 (BioGRID) [PMID 24981860]; RPL17 (BioGRID) [PMID 26344197, 33961781].
MRPL4 interacts with RPL19 (BioGRID) [PMID 33961781]; RPL27A (BioGRID) [PMID 33961781]; RPL37 (BioGRID) [PMID 33961781]; RPL8 (BioGRID) [PMID 26344197]; RPS18 (BioGRID) [PMID 22939629]; RPS2 (BioGRID) [PMID 26344197]; RPS8 (BioGRID) [PMID 33961781]; RPUSD3 (IntAct/BioGRID) [PMID 26186194, 28514442, 32877691, 33961781]; RPUSD4 (IntAct/BioGRID) [PMID 26186194, 28514442, 32877691, 33961781]; SAV1 (IntAct/BioGRID) [PMID 26186194, 28514442, 33961781]; SERBP1 (BioGRID) [PMID 28695742]; SLC25A12 (BioGRID) [PMID 32877691]; SLIRP (BioGRID) [PMID 32877691]; SNRNP70 (BioGRID) [PMID 29802200]; SOX2 (IntAct/BioGRID) [PMID 23667531, 34732716]; SPRTN (BioGRID) [PMID 33567341]; SRSF10 (BioGRID) [PMID 24981860]; SRSF3 (BioGRID) [PMID 33961781]; SRSF5 (BioGRID) [PMID 33961781]; SRSF9 (BioGRID) [PMID 24981860]; SSBP1 (IntAct/BioGRID) [PMID 22453275, 32877691]; SURF1 (BioGRID) [PMID 32877691]; TACO1 (BioGRID) [PMID 32877691]; TATDN2 (BioGRID) [PMID 26186194]; TBRG4 (BioGRID) [PMID 32877691].
MRPL4 interacts with TCF25 (BioGRID) [PMID 26186194]; TEFM (IntAct/BioGRID) [PMID 21278163, 32877691]; TEX19 (BioGRID) [PMID 33961781]; TFAM (IntAct/BioGRID) [PMID 22453275, 32877691]; TMEM70 (BioGRID) [PMID 32877691]; TNIP2 (BioGRID) [PMID 27609421]; TRA2A (BioGRID) [PMID 24981860]; TRA2B (BioGRID) [PMID 24981860]; TRIM23 (IntAct/BioGRID) [PMID 25416956]; TRIM67 (BioGRID) [PMID 36215168]; TRMT61B (IntAct/BioGRID) [PMID 29568061]; TRUB2 (IntAct/BioGRID) [PMID 26186194, 28514442, 32877691, 33961781]; TSFM (BioGRID) [PMID 32877691]; TUFM (BioGRID) [PMID 22939629, 32877691]; UBE2O (BioGRID) [PMID 36273042]; UBR5 (BioGRID) [PMID 26186194]; VWA8 (BioGRID) [PMID 32877691]; WDR26 (IntAct/BioGRID) [PMID 26186194, 28514442, 33961781]; XRN2 (BioGRID) [PMID 15231747, 29395067]; YARS2 (IntAct/BioGRID) [PMID 26186194, 28514442, 33961781]; YBX1 (BioGRID) [PMID 33961781]; YBX2 (BioGRID) [PMID 33961781]; YPEL5 (BioGRID) [PMID 26186194]; ZC3HAV1 (BioGRID) [PMID 29395067]; ZMYND19 (IntAct/BioGRID) [PMID 26186194, 28514442, 33961781].
MRPL4 interacts with ZNF346 (BioGRID) [PMID 33961781]; ZRANB1 (BioGRID) [PMID 35944360]; ZSWIM8 (IntAct/BioGRID) [PMID 26186194, 28514442, 33961781].
MRPL4 is in a complex with DAP3 (CORUM) [PMID 14681386]; GADD45GIP1 (IntAct) [PMID 14681455, 25838379, 26789594, 27023846]; KGD4 (CORUM) [PMID 14681386]; LACTB (CORUM) [PMID 14681386]; MRPL1 (IntAct/CORUM) [PMID 14681386, 14681455, 25838379, 26789594, 27023846]; MRPL10 (IntAct/CORUM) [PMID 14681386, 14681455, 25838379, 26789594, 27023846]; MRPL11 (IntAct/CORUM) [PMID 14681386, 14681455, 25838379, 26789594, 27023846]; MRPL12 (IntAct/CORUM) [PMID 14681386, 14681455, 25838379, 26789594, 27023846]; MRPL13 (IntAct/CORUM) [PMID 14681386, 14681455, 25838379, 26789594, 27023846]; MRPL14 (IntAct/CORUM) [PMID 14681386, 14681455, 25838379, 26789594, 27023846]; MRPL15 (IntAct/CORUM) [PMID 14681386, 14681455, 25838379, 26789594, 27023846]; MRPL16 (IntAct/CORUM) [PMID 14681386, 14681455, 25838379, 26789594, 27023846]; MRPL17 (IntAct/CORUM) [PMID 14681386, 14681455, 25838379, 26789594, 27023846]; MRPL18 (IntAct/CORUM) [PMID 14681386, 14681455, 25838379, 26789594, 27023846]; MRPL19 (IntAct/CORUM) [PMID 14681386, 14681455, 25838379, 26789594, 27023846]; MRPL2 (IntAct/CORUM) [PMID 14681386, 14681455, 25838379, 26789594, 27023846]; MRPL20 (IntAct/CORUM) [PMID 14681386, 14681455, 25838379, 26789594, 27023846]; MRPL21 (IntAct/CORUM) [PMID 14681386, 14681455, 25838379, 26789594, 27023846]; MRPL22 (IntAct/CORUM) [PMID 14681386, 14681455, 25838379, 26789594, 27023846]; MRPL23 (IntAct/CORUM) [PMID 14681386, 14681455, 25838379, 26789594, 27023846]; MRPL24 (IntAct/CORUM) [PMID 14681386, 14681455, 25838379, 26789594, 27023846]; MRPL27 (IntAct/CORUM) [PMID 14681386, 14681455, 25838379, 26789594, 27023846]; MRPL28 (IntAct/CORUM) [PMID 14681386, 14681455, 25838379, 26789594, 27023846]; MRPL3 (IntAct/CORUM) [PMID 14681386, 14681455, 25838379, 26789594, 27023846]; MRPL30 (IntAct/CORUM) [PMID 14681386, 14681455, 25838379, 26789594, 27023846].
MRPL4 is in a complex with MRPL32 (IntAct/CORUM) [PMID 14681386, 14681455, 25838379, 26789594, 27023846]; MRPL33 (IntAct/CORUM) [PMID 14681386, 14681455, 25838379, 26789594, 27023846]; MRPL34 (IntAct/CORUM) [PMID 14681386, 14681455, 25838379, 26789594, 27023846]; MRPL35 (IntAct/CORUM) [PMID 14681386, 14681455, 25838379, 26789594, 27023846]; MRPL36 (IntAct/CORUM) [PMID 14681386, 14681455, 25838379, 26789594, 27023846]; MRPL37 (IntAct/CORUM) [PMID 14681386, 14681455, 25838379, 26789594, 27023846]; MRPL38 (IntAct/CORUM) [PMID 14681386, 14681455, 25838379, 26789594, 27023846]; MRPL39 (IntAct/CORUM) [PMID 14681386, 14681455, 25838379, 26789594, 27023846]; MRPL40 (IntAct/CORUM) [PMID 14681386, 14681455, 25838379, 26789594, 27023846]; MRPL41 (IntAct/CORUM) [PMID 14681386, 14681455, 25838379, 26789594, 27023846]; MRPL42 (IntAct/CORUM) [PMID 14681386, 14681455, 25838379, 26789594, 27023846]; MRPL43 (IntAct/CORUM) [PMID 14681386, 14681455, 25838379, 26789594, 27023846]; MRPL44 (IntAct/CORUM) [PMID 14681386, 14681455, 25838379, 26789594, 27023846]; MRPL45 (IntAct/CORUM) [PMID 14681386, 14681455, 25838379, 26789594, 27023846]; MRPL46 (IntAct/CORUM) [PMID 14681386, 14681455, 25838379, 26789594, 27023846]; MRPL47 (IntAct/CORUM) [PMID 14681386, 14681455, 25838379, 26789594, 27023846]; MRPL48 (IntAct/CORUM) [PMID 14681386, 14681455, 25838379, 26789594, 27023846]; MRPL49 (IntAct/CORUM) [PMID 14681386, 14681455, 25838379, 26789594, 27023846]; MRPL50 (IntAct/CORUM) [PMID 14681386, 14681455, 25838379, 26789594, 27023846]; MRPL51 (IntAct/CORUM) [PMID 14681386, 14681455, 25838379, 26789594, 27023846]; MRPL52 (IntAct/CORUM) [PMID 14681386, 14681455, 25838379, 26789594, 27023846]; MRPL53 (IntAct/CORUM) [PMID 14681386, 14681455, 25838379, 26789594, 27023846]; MRPL54 (IntAct/CORUM) [PMID 14681386, 14681455, 25838379, 26789594, 27023846]; MRPL55 (IntAct/CORUM) [PMID 14681386, 14681455, 25838379, 26789594, 27023846]; MRPL57 (IntAct) [PMID 14681455, 25838379, 26789594, 27023846].
MRPL4 is in a complex with MRPL58 (IntAct) [PMID 14681455, 25838379, 26789594, 27023846]; MRPL9 (IntAct/CORUM) [PMID 14681386, 14681455, 25838379, 26789594, 27023846]; MRPS10 (CORUM) [PMID 14681386]; MRPS11 (CORUM) [PMID 14681386]; MRPS12 (CORUM) [PMID 14681386]; MRPS14 (CORUM) [PMID 14681386]; MRPS15 (CORUM) [PMID 14681386]; MRPS16 (CORUM) [PMID 14681386]; MRPS17 (CORUM) [PMID 14681386]; MRPS18A (IntAct/CORUM) [PMID 14681386, 14681455, 25838379, 26789594, 27023846]; MRPS18B (CORUM) [PMID 14681386]; MRPS18C (CORUM) [PMID 14681386]; MRPS2 (CORUM) [PMID 14681386]; MRPS21 (CORUM) [PMID 14681386]; MRPS22 (CORUM) [PMID 14681386]; MRPS23 (CORUM) [PMID 14681386]; MRPS24 (CORUM) [PMID 14681386]; MRPS25 (CORUM) [PMID 14681386]; MRPS26 (CORUM) [PMID 14681386]; MRPS27 (CORUM) [PMID 14681386]; MRPS28 (CORUM) [PMID 14681386]; MRPS30 (IntAct/CORUM) [PMID 14681386, 14681455, 25838379, 26789594, 27023846]; MRPS31 (CORUM) [PMID 14681386]; MRPS33 (CORUM) [PMID 14681386]; MRPS34 (CORUM) [PMID 14681386].
MRPL4 is in a complex with MRPS35 (CORUM) [PMID 14681386]; MRPS5 (CORUM) [PMID 14681386]; MRPS6 (CORUM) [PMID 14681386]; MRPS7 (CORUM) [PMID 14681386]; MRPS9 (CORUM) [PMID 14681386].